heme biosynthesis
Homo sapiens, Harmonizome dataset HumanCyc Pathways

The chemical reactions and pathways resulting in the formation of heme, any compound of iron complexed in a porphyrin (tetrapyrrole) ring, from less complex precursors. (Gene Ontology, GO_0006783)

Link: http://humancyc.org/HUMAN/NEW-IMAGE?type=PATHWAY&object=PWY-5920
Set type: pathway
Association: protein-pathway associations from curated pathways
Measurement: association by literature curation

Genes (9):
ALAD, ALAS1, ALAS2, CPOX, FECH, HMBS, PPOX, UROD, UROS
